Set: HEYA8_OVARY
Species: Homo sapiens
Database: Harmonizome dataset CCLE Cell Line Proteomics
Description: High-Grade Serous Ovarian Cancer cell line (Cancer Cell Line Encyclopedia)
Link: https://depmap.org/portal/cell_line/HEYA8_OVARY
Set type: cell line
Association: gene-cell line associations by differential expression of genes across cell lines
Measurement: protein expression by mass spectrometry

Genes (314):
ING1, MID2, AGR2, TAF10, OGFOD3, VAMP4, SLC29A3, CPNE5, GARS1, CDK3, CBFB, GFUS, MLLT1, TPD52L1, ACTBL2, NHS, BRD7, PNPLA6, PPP3R2, PATZ1, TK1, CNNM3, NR2F6, PREB, MMP1,
TMEM161A, POFUT2, EPHX1, GOLM2, RRN3, SLC12A2, CSNK1G1, NPC2, PTDSS2, IQSEC2, CFI, NDUFAF6, RMND5A, TNS2, SYTL4, RABAC1, AP3S2, APOE, AGPS, UBTF, AHNAK, CCDC126, LRP5, CKMT1A, KAT7,
TYR, ITSN2, GLE1, GFOD1, FARSB, TTC39B, ATP2B4, SYNC, SORBS2, VPS13C, LGALSL, EXT2, SLPI, APOL2, SREBF1, EFCAB7, TXLNA, HDAC8, PYROXD2, IPO9, NUP98, SLC9A6, PSMB7, TRMT61A, PRRC1,
ITGA2B, COL1A1, CBR1, SLC25A40, PSMD6, PHF14, ANKRD26, MBNL2, WAS, CARS1, APC, GCLM, KDM2B, SEPTIN6, SRRT, EIF1AX, TOX4, TRIM23, SLC38A12, AIMP2, AP3B1, H3C1, DESI1, APOBEC3G, MYL12A,
ROCK2, PAX9, STEAP2, MIB1, PCYOX1L, DNM1L, INTS12, FLOT2, ILF2, HDAC5, SAMD9L, NUP155, SEH1L, GTF3A, RMDN2, TMUB2, PSME1, PPRC1, DPY19L3, EIF3G, BCL3, L2HGDH, CPLX1, TMEM208, UBQLN3,
CRELD1, KDM1A, HSPA8, PEX2, HERC5, CD33, MARK1, NXF1, LYRM1, SNX9, VMA22, PRKAR2B, LCORL, EDIL3, ERGIC1, RNF157, ARHGAP26, IRS1, SIX5, KANK1, CTNND1, LPCAT2, IFIT2, SEC24C, TECPR1,
POLR3E, ZNF608, THBS3, PYCR3, GCDH, FCRLA, APLP2, COPS3, TCL1A, PSMG4, ALG11, CDC37, METTL2B, MAGEA4, ATP13A1, SNRPB, TGFBRAP1, PRPF19, ACVR1, GPBP1L1, ARHGAP39, CST3, PADI2, IL1RAP, BABAM1,
UBIAD1, HNRNPH2, EPB41L4B, SARS1, PLEC, NKAP, LMO7, SLC2A1, SDHA, THAP4, ANAPC11, PRKCQ, SEMA4D, VPS26B, AKAP17A, TGIF1, DDX19A, METAP1, MOSPD2, LRG1, ZNF629, PTPN7, RFLNB, MYL6, CDA,
VCAN, CXADR, PRPS2, NEU1, NPEPPS, TMEM181, ESD, ACSL4, THUMPD3, TCEA2, NAA38, ZNF276, TAPBP, BTK, SON, UBE2K, TMED10, AKAP8, GBE1, STRIP2, USP33, MAT2B, P4HA1, RTL8C, SLC27A2,
POM121C, HPDL, MECP2, NDUFA9, ALAS1, WDR33, RUSF1, BBC3, PRELID1, N4BP2L2, TRMT2A, CMPK2, HMGN2, UBE2H, CLASP1, ULK3, BTRC, ZBTB4, IRAG2, LIAS, ANAPC10, HLA-DRB3, G6PD, HSD17B4, SACM1L,
MTARC1, CELSR2, PAXBP1, RPS28, WDR44, LSS, CYB561, CADM4, ZNF22, CCNYL1, AHCYL2, MAOA, HLA-DPA1, DENR, SNTB1, PSMA4, CCDC85B, SEC63, COX5A, PLXNA2, ALG5, GLA, NUSAP1, CCDC175, ZFYVE1,
C3orf38, TTC1, SLC25A10, RPA2, YIPF4, CYB5R1, RBMS2, RIN2, CERS5, FAM20B, PITPNC1, PRIM2, HYCC2, HUS1, JUP, RIOK2, PSMC3IP, TXLNG, ACTR3, ZNF48, RBL2, IKZF4, PTPMT1, FUCA1, RHBDF2,
DPYSL2, RPP25, TMPPE, ALDH2, TSPYL5, GBA1, TMEM134, ASF1B, HNRNPA0, SCN11A, GBP4, HES1, TRIM24, THEM6
